GO term: plasma membrane bounded cell projection organization
Species: Sus scrofa
Database: Gene Ontology annotations
Description: A process that is carried out at the cellular level which results in the assembly, arrangement of constituent parts, or disassembly of a plasma membrane bounded prolongation or process extending from a cell, e.g. a cilium or axon.
Identifier: GO:0120036
Parent terms: is a cell projection organization
Child terms with annotated genes: neuron projection development (337); pseudopodium organization (2); ruffle organization (7); microvillus organization (3); cilium organization (288); lamellipodium organization (17); neuron projection organization (20); plasma membrane bounded cell projection assembly (297)
Aspect: biological process
Further genes annotated only to more specific terms: 662
Evidence codes: IEA electronic annotation

Genes annotated directly (2):
- CELSR2 (cadherin EGF LAG seven-pass G-type receptor 2): involved in, IEA
- MICALL1 (MICAL like 1): involved in, IEA
